Organism: Rattus norvegicus
Source: Gene Ontology annotations
Aspect: molecular function
Evidence codes: ISO sequence orthology

Shown not to apply (2):
- Slc25a19 (solute carrier family 25 member 19): enables, ISO
- Slc25a19l1 (solute carrier family 25 member 19 like 1): enables, ISO

GO term: deoxynucleotide transmembrane transporter activity
Catalyzes transport of all four deoxy (d) NDPs, and, less efficiently, the corresponding dNTPs, in exchange for dNDPs, ADP, or ATP.
Identifier: GO:0030233
Parent terms: is a nucleotide transmembrane transporter activity
